CARD10 (Homo sapiens): relations recorded in curated interaction databases

CARD10 interacts with ARIH1 (BioGRID) [PMID 27565346]; ATXN7 (IntAct/BioGRID) [PMID 21078624]; BAHD1 (IntAct/BioGRID) [PMID 32296183]; BCL10 (BIND/BioGRID/HPRD) [PMID 11259443, 15184390]; BCL6B (IntAct/BioGRID) [PMID 32296183]; C8orf48 (IntAct/BioGRID) [PMID 32296183]; CAPZA2 (IntAct/BioGRID) [PMID 26496610]; CARD9 (IntAct/BioGRID) [PMID 32296183]; CATSPER1 (IntAct/BioGRID) [PMID 32296183]; CBX8 (IntAct/BioGRID) [PMID 32296183]; CCDC116 (IntAct/BioGRID) [PMID 32296183]; CCDC187 (BioGRID) [PMID 32296183]; CDC37 (IntAct/BioGRID) [PMID 32296183]; CDC5L (IntAct/BioGRID) [PMID 20467437]; CENPQ (BioGRID) [PMID 33961781]; CEP95 (IntAct/BioGRID) [PMID 32296183]; CHIC2 (IntAct/BioGRID) [PMID 32296183]; CNNM3 (IntAct/BioGRID) [PMID 32296183]; CWF19L2 (IntAct/BioGRID) [PMID 32296183]; CXCL16 (BioGRID) [PMID 32296183]; CYSRT1 (IntAct/BioGRID) [PMID 32296183]; DBN1 (IntAct/BioGRID) [PMID 26496610]; DHX57 (IntAct/BioGRID) [PMID 32296183]; DOCK2 (IntAct/BioGRID) [PMID 32296183]; DUSP26 (IntAct/BioGRID) [PMID 32296183].
CARD10 interacts with ESR2 (BioGRID) [PMID 29509190]; FAM167A (IntAct/BioGRID) [PMID 28514442, 33961781]; FAM47B (IntAct/BioGRID) [PMID 32296183]; FOXD4L3 (IntAct/BioGRID) [PMID 32296183]; GADD45GIP1 (IntAct/BioGRID) [PMID 32296183]; GAS8 (IntAct/BioGRID) [PMID 32296183]; GFAP (IntAct/BioGRID) [PMID 32296183, 34079125]; GFOD1 (IntAct/BioGRID) [PMID 26186194, 28514442, 33961781]; GIPC1 (IntAct/BioGRID) [PMID 29467281]; GNB2 (BioGRID) [PMID 37689310]; GPATCH2L (IntAct/BioGRID) [PMID 32296183]; GSE1 (IntAct/BioGRID) [PMID 32296183]; GSTP1 (IntAct/BioGRID) [PMID 32296183]; HBZ (IntAct/BioGRID) [PMID 32296183]; HNRNPH1 (BioGRID) [PMID 26760575]; HOXB9 (IntAct/BioGRID) [PMID 32296183]; IKBKG (BioGRID/HPRD) [PMID 15184390]; IL16 (IntAct/BioGRID) [PMID 32296183]; JOSD1 (IntAct/BioGRID) [PMID 32296183]; KANK2 (IntAct/BioGRID) [PMID 32296183]; KDM1A (IntAct/BioGRID) [PMID 32296183]; KEAP1 (IntAct/BioGRID) [PMID 32296183]; KIF20A (IntAct/BioGRID) [PMID 26496610, 33961781]; KLHL12 (BioGRID) [PMID 25416956]; KRT75 (IntAct/BioGRID) [PMID 32296183].
CARD10 interacts with KRTAP10-8 (IntAct/BioGRID) [PMID 32296183]; KRTAP12-3 (IntAct/BioGRID) [PMID 32296183]; KRTAP26-1 (IntAct/BioGRID) [PMID 32296183]; KRTAP9-2 (IntAct/BioGRID) [PMID 32296183]; KRTAP9-3 (IntAct/BioGRID) [PMID 32296183]; LENG1 (IntAct/BioGRID) [PMID 32296183]; MAGOHB (IntAct/BioGRID) [PMID 32296183]; METTL17 (IntAct/BioGRID) [PMID 32296183]; MITD1 (IntAct/BioGRID) [PMID 32296183]; MOV10 (IntAct/BioGRID) [PMID 30833792]; MYO19 (IntAct/BioGRID) [PMID 26496610]; MYO1C (IntAct/BioGRID) [PMID 26496610]; MYO6 (IntAct/BioGRID) [PMID 29467281]; MYPOP (IntAct/BioGRID) [PMID 32296183]; NME7 (IntAct/BioGRID) [PMID 32296183]; OLIG3 (IntAct/BioGRID) [PMID 32296183]; PIBF1 (BioGRID) [PMID 32296183]; PKP1 (IntAct/BioGRID) [PMID 32296183]; PNKP (IntAct/BioGRID) [PMID 32296183]; PRDM14 (IntAct/BioGRID) [PMID 32296183]; PRNP (BioGRID) [PMID 36543142]; PRPF18 (IntAct/BioGRID) [PMID 32296183]; PRPF3 (IntAct/BioGRID) [PMID 32296183]; PRR35 (IntAct/BioGRID) [PMID 32296183]; PTCD1 (IntAct/BioGRID) [PMID 32296183].
CARD10 interacts with PTGDS (IntAct/BioGRID) [PMID 32296183]; RAB6A (IntAct) [PMID 26496610]; RIN1 (IntAct/BioGRID) [PMID 32296183]; SCNM1 (IntAct/BioGRID) [PMID 32296183]; SEMA3B (IntAct/BioGRID) [PMID 32296183]; SPATA18 (IntAct/BioGRID) [PMID 32296183]; SPMIP2 (IntAct/BioGRID) [PMID 32296183]; SYNE3 (BioGRID) [PMID 34079125]; TBC1D22B (IntAct/BioGRID) [PMID 32296183]; TBC1D26 (BioGRID) [PMID 32296183]; TFAP2D (IntAct/BioGRID) [PMID 32296183]; TMEM43 (BioGRID) [PMID 27991920]; TOP3B (BioGRID) [PMID 35748872]; TRIM27 (IntAct/BioGRID) [PMID 32296183]; TRIM41 (IntAct/BioGRID) [PMID 32296183]; USP54 (IntAct/BioGRID) [PMID 32296183]; UTP14C (IntAct/BioGRID) [PMID 32296183]; ZBTB26 (IntAct/BioGRID) [PMID 32296183]; ZFP1 (IntAct/BioGRID) [PMID 32296183]; ZNF10 (IntAct/BioGRID) [PMID 32296183]; ZNF12 (IntAct/BioGRID) [PMID 32296183]; ZNF165 (IntAct/BioGRID) [PMID 32296183]; ZNF180 (IntAct/BioGRID) [PMID 32296183]; ZNF202 (IntAct/BioGRID) [PMID 32296183]; ZNF223 (IntAct/BioGRID) [PMID 32296183].
CARD10 interacts with ZNF239 (IntAct/BioGRID) [PMID 32296183]; ZNF250 (IntAct/BioGRID) [PMID 32296183]; ZNF285 (IntAct/BioGRID) [PMID 32296183]; ZNF286A (IntAct/BioGRID) [PMID 32296183]; ZNF32 (IntAct/BioGRID) [PMID 32296183]; ZNF329 (IntAct/BioGRID) [PMID 32296183]; ZNF366 (IntAct/BioGRID) [PMID 32296183]; ZNF414 (IntAct/BioGRID) [PMID 32296183]; ZNF415 (IntAct/BioGRID) [PMID 32296183]; ZNF439 (IntAct/BioGRID) [PMID 32296183]; ZNF440 (IntAct/BioGRID) [PMID 32296183]; ZNF524 (IntAct/BioGRID) [PMID 32296183]; ZNF552 (IntAct/BioGRID) [PMID 32296183]; ZNF559 (IntAct/BioGRID) [PMID 32296183]; ZNF564 (IntAct/BioGRID) [PMID 32296183]; ZNF575 (IntAct/BioGRID) [PMID 32296183]; ZNF581 (IntAct/BioGRID) [PMID 32296183]; ZNF587 (IntAct/BioGRID) [PMID 32296183]; ZNF613 (IntAct/BioGRID) [PMID 32296183]; ZNF670 (IntAct/BioGRID) [PMID 32296183]; ZNF775 (IntAct/BioGRID) [PMID 32296183]; ZNF80 (IntAct/BioGRID) [PMID 32296183]; ZNF837 (IntAct/BioGRID) [PMID 32296183]; ZSCAN25 (IntAct/BioGRID) [PMID 32296183].